Organism: Rattus norvegicus
Source: Gene Ontology annotations
Aspect: biological process
Evidence codes: IEA electronic annotation; ISO sequence orthology

Genes annotated directly (5):
- Gclc (glutamate-cysteine ligase, catalytic subunit): acts upstream of or within, ISO
- Gclm (glutamate cysteine ligase, modifier subunit): acts upstream of or within, ISO
- Lrrk2 (leucine-rich repeat kinase 2): involved in, IEA; ISO
- Abcd1 (ATP binding cassette subfamily D member 1): involved in, ISO
- Ppp2r3c (protein phosphatase 2, regulatory subunit B'', gamma): acts upstream of or within, ISO

Further genes annotated to more specific terms (17):
Adcy10, Alb, Alox12, Bok, Dcn, Got1, Hsh2d, Kdr, Mllt11, Myoc, Ngfr, Oga, P2rx7, Parp1, Rbfox2, Src, Tspo

GO term: regulation of mitochondrial depolarization
Any process that modulates the frequency, rate or extent of the change in the membrane potential of the mitochondria from negative to positive.
Identifier: GO:0051900
Parent terms: is a regulation of membrane depolarization; is a regulation of mitochondrial membrane potential
Regulates: regulates mitochondrial depolarization
Child terms with annotated genes: positive regulation of mitochondrial depolarization (10); negative regulation of mitochondrial depolarization (7)
